Kinase: JNK2 (mitogen-activated protein kinase 9)
Species: Homo sapiens
Database: KEA3, The Kinase Library library
Content: substrates predicted from peptide-array kinase motifs

Predicted substrates (711):
SH2D3C, MAPT, CCDC120, SOX3, HECA, YBX2, PHF2, PRR5-ARHGAP8, RPRD1A, CHAMP1, KLHDC7B, SEMA4B, CDC42EP4, ZDHHC18, GTF2F1, DNAJC30, ARHGEF17, SF3B2, NAT10, MON1B, PHC1, ARHGEF10, PRICKLE3, SCAF1, CDK13,
LIMCH1, CRACDL, SZT2, TMEM200A, SHROOM2, ANO8, CABIN1, PSPC1, SMTNL2, JPH2, PHACTR4, ZNF768, HJURP, JPT1, SLX4, DTL, TCF19, AKAP12, SLCO4A1, SEC14L1, PPP4R3A, POLA1, UBR2, HUWE1, MAP1A,
AKAP13, MAML1, FAM193A, SIPA1, ITCH, BSN, NR2F1, PRR36, MPND, CBARP, HR, E2F4, MCOLN1, GLE1, WEE1, SPNS1, AEBP2, KANK3, IL2RB, DEAF1, PI4K2A, GPKOW, TAF12, DDX49, VGF,
BRCA1, MISP, SOX5, NAPG, ARHGAP4, NCKAP5L, DBN1, MAPKAPK2, TBC1D10B, MEX3A, PLEKHO2, FHOD1, CDAN1, STBD1, HDAC6, ARHGAP39, ZNF142, HSH2D, MN1, MCRS1, NUP62, MEF2D, FOXO4, CDCA8, TP53RK,
BBC3, SOCS6, KMT2B, NAV1, IKZF4, PIAS4, MAST1, LCP2, SF3A1, UNC45A, ZFHX3, SACK1H, PAXBP1, SP3, LIN37, ANK2, ZFAT, PARD3, ACVR2A, RASIP1, SRRM2, KDM3B, YJU2, PRKCE, USP8,
TLCD2, TPRN, MYCN, NUMA1, SYNJ2, BCL9L, ZNF318, CRK, NDE1, TANC1, ATG2A, RAB11FIP3, SNW1, TFPT, SUPV3L1, TRIO, MYBBP1A, PHF21A, RRP12, TRIM29, MADD, PLSCR3, HSF4, CIC, ORAI1,
AXIN2, TNS1, PHF23, WASF2, UTP20, TAF4, HYCC2, AAK1, SH2D2A, CPAP, GCC2, GIGYF1, WASHC2C, WIPF1, ERCC6, ZNF592, TTN, TAF6, PPP1R10, MAFG, MKI67, PLEKHG3, ZBTB40, PPFIA3, AHRR,
ENDOV, ZFP36L2, USP15, SYT13, ARAP1, DLG5, DAXX, MICALL2, ABL1, TONSL, AMPD3, MITF, SUDS3, TRERF1, CHD4, EPHB4, TTBK1, TASOR2, CAMSAP1, AFF4, NOXA1, PELP1, SASH1, UTP14A, MARCKS,
CDC42BPB, DNMBP, TRIM24, IRF2BP1, PDE3B, FRS2, ARID1A, RNF223, LMOD2, POLR3D, CCDC86, AFDN, MED15, KLF11, PRUNE1, DAZAP1, DOCK8, HLX, OBSCN, TYMP, GON4L, MED12, SH3BP5L, BUB1, SLC4A1AP,
NACA, CDC25C, ZFPL1, PLCD3, POP1, MICALL1, NCOA1, SGSM2, PTPN23, ARID5B, MRTFA, TCF4, AGFG2, CELSR3, GBF1, SORBS3, SMC4, NR4A2, SH2B1, PCDHGC3, PUF60, SHROOM3, GIGYF2, SNX14, PPP1R3F,
RFTN1, GJA1, BBX, SLC12A7, NOTCH3, PYCR1, PHF10, ANAPC2, NPHP4, PHRF1, WDR62, DOT1L, TOP2B, MAFB, CAMSAP3, IFT140, CNKSR1, EML3, CEP55, ARHGAP27, SSH3, PPP1R18, DRD4, SNAPIN, TFE3,
SOX17, TRIP10, PHLPP1, GARRE1, MED14, NACC1, KMT2C, GSR, TWIST1, RBBP8, CDT1, PKN3, TJP2, FOXC1, ZNF777, LRP6, UBR4, PALM3, TFEB, SRCAP, NUP155, DCAF10, TRIM3, DBP, BCL6,
ATXN2L, DPYSL5, WASHC2A, PEX14, KANK2, RABGAP1, MARCKSL1, ITPKB, ADD2, PPM1J, LMNB1, ZC3H4, FAAP100, PHLDB1, TRIP6, MGA, VCY, ZMYM3, ARHGEF5, SNTB2, NES, FLNA, CAVIN3, SRRM1, MYLK,
YAP1, NBEAL2, TBX2, COL14A1, SALL3, CDCA3, HAUS6, PRCC, POLR2B, IFI16, TACC2, COL4A2, ENTR1, SPRY2, SETD5, BAIAP2L1, LMNB2, TNK2, PWWP3A, AFF2, ANAPC1, PPP6R1, FBF1, MED12L, CTBP2,
ZNF385A, SETD1A, ANKRD13D, SOS1, BBS2, TMEM163, FANCE, LARP4B, CDC42BPG, IRS2, NECAB2, APBA1, TNRC18, SH2B3, RING1, RANBP10, AKIRIN1, GTPBP1, NR3C2, HDAC9, MPDZ, SPHK2, NCF1, ARHGAP25, FMN2,
TROAP, PRR12, INPPL1, CTU1, SPEG, ZCCHC8, RELL1, L3MBTL2, TET3, DTX1, BCL2, CAPRIN2, FNTA, TCF20, SAMD1, SPEN, RNF216, TSHZ3, DYNC1LI2, SLC9A9, DCAF12, VIRMA, SLC7A1, ZC3H13, REV3L,
SHKBP1, LIN54, FOXO3, EP400, VCY1B, ANKS6, TRIM16, FOXK1, INKA2, CCDC97, LRBA, CDC20, ITPRID2, HEXIM2, CTAG2, ARHGAP45, BRD10, CUL9, FOXJ2, MYBL2, PITPNM3, FKBP15, RAI1, ZNF513, CHAF1A,
NCOR1, DUSP8, TNIK, RERE, PLEKHA4, PALM2AKAP2, ANK3, BAHCC1, MEPCE, PLEKHM3, RXRA, ZZEF1, GAP43, CNOT12, ISL1, TP53, NDEL1, CENPB, PRUNE2, PRR33, PLEKHF1, SENP3, USP32, ARHGEF40, PCDH7,
PHC2, INO80B, ABCA2, TGIF2, TTC31, BCL7C, KNDC1, SYNM, ANLN, FOXM1, ADRB1, ZBTB4, ARAF, BCL9, CEP164, DDX51, UTP3, TSC22D4, GTF2I, SLC4A2, GPRIN1, ERBB2, SAMD11, TRIM28, ZNF397,
INCENP, FANCG, HIRIP3, PACSIN3, POLR2A, ZNF609, PRX, TRIM47, ARHGAP22, PML, ALPK3, RAPH1, VASN, ADD1, KIAA0930, COL12A1, RIN2, MTCL1, GIT2, KLC2, KLF16, FOXL2, FOXD2, NAB1, SLC6A17,
ZNF521, RCOR3, EGLN1, CLPB, BCL11A, HSF1, UBE4B, ZCCHC7, BIN2, LRP2, SNX19, PKN2, WRNIP1, ZNF524, CCDC88B, SPINDOC, FAM117A, PPARA, MGRN1, NUP133, ETV1, COL1A1, SMARCC1, NOS3, AJUBA,
ZIC5, ARVCF, KMT2D, MAP3K11, FMNL2, YBX3, SCRIB, HABP4, SMTN, ZNF488, IL17RA, BCL2L12, KLRG2, MECOM, BAG3, ZFPM1, IRF2BP2, WIZ, FBRSL1, TPPP, VSIR, CSNK1D, ADPRS, TMUB1, PLK4,
PPARGC1A, PROSER2, MAP2, SYN1, TRPS1, TNRC6A, GORASP2, SFPQ, CHST14, REM2, ARHGAP17, SLC45A4, SETD1B, YJU2B, MPLKIP, ARHGAP8, WDFY4, REXO4, TBC1D1, BTK, STK32C, DENND4C, TCF3, ZC3H18, PCLO,
COBL, TXNRD3, NHSL1, TEAD4, ZNF764, RFX7, DYNC1LI1, FARP2, NPDC1, USP19, RPS6KB1, STAU2, QKI, PERM1, SH3PXD2B, COPRS, ZBTB3, FCER2, VWA5B2, ZZZ3, TRMT13, LAMA1, MAGEA11, EEF1D, CHD1,
BANP, RBM17, CARD10, ZNF444, ZNF608, MYRF, DYRK2, REPIN1, CIPC, MARK3, JUND, ARFGEF1, LDB3, LYL1, MAVS, TMTC1, NCOR2, SOX18, EPS8L3, DMAC1, RAP1GAP2, ARMCX2, IRS1, CEP170B, SACK1E,
SH3BP1, NHSL3, GAS2L1, ASPSCR1, FLVCR1, RHOT2, PRKAG2, PDE8A, DMD, BLTP1, UNCX, NR4A1, GREB1, LARP6, RBBP8NL, SPPL2B, PALLD, KIF13B, CDHR5, CCDC9, SPAG9, CARMIL2, HIC1, DUSP4, ESRRA,
MAZ, WIPF3, MAP2K1, GLIS2, MPRIP, NUMBL, PRRC2A, COL9A2, PIM2, HCN2, KLF2, PRRC2C, RPRD2, CASKIN2, MDC1, PKD2, SLC2A4RG, COASY, ZNF687, PER1, PWWP2A, ASXL2, SPNS2, KANSL1, RELB,
TPR, KBTBD11, EAF2, CENPV, MAP2K4, EN1, SYNPO, PAK4, SNX2, AHDC1, SACK1D, NRBP2, PIKFYVE, CAMSAP2, RUNX3, RHBDF1, DDX54, PODXL, SMARCD2, MLLT6, LSR, TRIM56, CDCA2, USP42, MYO9B,
MICAL3, SCAND1, SF3B1, SOX15, INPP5E, RIN1, MYO3B, HVCN1, PPP1R37, EP300, VAT1
